Gene list: triple
Species: Homo sapiens
Database: Harmonizome dataset GeneRIF Biological Term Annotations
Set type: biological term
Association: gene-biological term associations from literature-supported statements describing functions of genes
Measurement: association by literature curation

Genes (149):
AAAS ABCB1 ADAM12 ADRA2B ALDH1A1 ALK APBA3 APEX1 APLP1 APP AR ATM ATR BCL2 BIRC5 BRCA1 BRCA2 BST2 CD44 CDKN2A CETP CHEK1 CIP2A COL16A1 COL1A1
COL1A2 COL2A1 COL3A1 COL4A2 COL5A1 COL7A1 COL9A1 COL9A2 COL9A3 CRYAB CTHRC1 CYP11B1 CYP2C19 CYP3A5 DICER1 DKK1 DROSHA EGFR EIF4E EPHA10 EPHB2 ERBB2 ERCC1 ESR1 ESR2
EZH2 F10 FA2H FGFR2 FMR1 FSCN1 FTH1 GDE1 GSTM1 GSTP1 GSTT1 H2AX HBB HIF1A IAPP IFNL3 IGF2BP3 IL1B IL32 JUN KCNE1 KCNE2 KCNE4 KCNQ1 KDR
LACRT LASP1 LDLR LEPR MAPT MBL2 MCL1 MGMT MIR193A MIR200A MIR200C MIR203A MIR21 MIR221 MIR23A MIR338 MIR374A MIR374B MKI67 MMP12 MMP13 MMP2 MMP9 MSLN MSX1
NT5E P4HA1 P4HA2 PCOLCE PDGFRB PGR PIK3CA PIK3R1 PIP PLA2G2A POLB PSEN1 RGS2 RUNX1 S100A1 S100A7 SEC24C SEC24D SERPINH1 SLC16A4 SLC3A2 SLC7A5 SPTA1 SRC STAR
TELO2 TERC TGM2 TLR7 TLR8 TLR9 TNFRSF10A TNFRSF10B TNS2 TP53 TP53BP1 TREM2 TRPC6 UBASH3B VCP VEGFA VIM VWA1 VWF WASF3 WNT3A WNT5B XRCC1 ZEB1
